Organism: Homo sapiens
Source: Enrichr library Orphanet Augmented 2021
Set type: genes associated with a disease
Resource: http://www.orphadata.org/

Genes (101):
ABI2, ABL2, AFF4, ALMS1, ALS2, ANKRD17, ARHGAP21, ARHGAP35, ARHGEF12, ASH1L, ATXN2, BMPR2, BPTF, CAMSAP2, CC2D2A, CEP112, CEP170, CHD6, CHD9, CLASP1, CLIP1, CLOCK, CPLANE1, CTTNBP2NL, DIXDC1,
DOCK7, DST, DYNC1H1, DYNC1LI2, DYNC2H1, EEA1, EHBP1, EIF4G3, ENAH, ERC1, EVI5, EXOC6B, FARP1, FAT4, FER, FMNL2, FTO, GIGYF2, GOLGB1, GPR161, HERC2, HUWE1, ITSN1, KATNAL1, KIDINS220,
KIF1B, LUZP1, MACF1, MAP1B, MAP4, MICAL3, MRTFB, MTCL2, MYH10, MYO9A, NAV1, NAV3, NBPF1, NF1, PEAK1, PHLDB1, PLEKHA5, PPFIBP1, PPP2R3A, PSD3, PTPN14, QSER1, RABGAP1, RAPH1, RASAL2,
RASSF8, REV3L, ROCK2, RUFY2, SBF2, SPAG9, SPTAN1, SRGAP1, TANC2, TAOK1, TJP1, TLN2, TNRC6A, TP53BP1, TRIO, TTC28, TTC3, TULP4, UGGT2, VPS53, WNK1, YLPM1, ZMYM4, ZNF462, ZNF532,
ZNF609

Gene set: Distal monosomy 12p ORPHA:280325
